2-CHLORO-5-NITRO-N-PHENYLBENZAMIDE
Homo sapiens, DGIdb

Targets (8):
- AHR (aryl hydrocarbon receptor): DTC
- AR (androgen receptor): DTC
- CYP1A2 (cytochrome P450 family 1 subfamily A member 2): DTC
- CYP2C19 (cytochrome P450 family 2 subfamily C member 19): DTC
- CYP2C9 (cytochrome P450 family 2 subfamily C member 9): DTC
- NFE2L2 (NFE2 like bZIP transcription factor 2): DTC
- PPARG (peroxisome proliferator activated receptor gamma): inhibitor; GuideToPharmacology
- THPO (thrombopoietin): DTC
